# 4-hydroxy-3-methylbut-2-enyl diphosphate reductase activity

Organism: Arabidopsis thaliana
Source: Gene Ontology annotations
Aspect: molecular function
Evidence codes: IEA electronic annotation

Catalyzes the conversion of (2E)-4-hydroxy-3-methylbut-2-enyl diphosphate + 2 H+ + 2 reduced [2Fe-2S]-[ferredoxin] to isopentenyl diphosphate (IPP) and dimethylallyl diphosphate (DMAPP) releasing H2O + 2 oxidized [2Fe-2S]-[ferredoxin]. Note that (E)-4-hydroxy-3-methylbut-2-en-1-yl diphosphate is an alternative name for 1-hydroxy-2-methyl-2-(E)-butenyl 4-diphosphate.

Genes annotated directly (1):
- HDR (4-hydroxy-3-methylbut-2-enyl diphosphate reductase): enables, IEA

Identifier: GO:0051745
Synonyms: 4-hydroxy-3-methylbut-2-en-1-yl diphosphate reductase activity; isopentenyl-diphosphate:NAD(P)+ oxidoreductase activity
Parent terms: is a oxidoreductase activity, acting on CH or CH2 groups, with an iron-sulfur protein as acceptor
